Bacillus phage SPP1: curated Gene Ontology annotations
Source: UniProt-GOA
Evidence codes: IDA direct assay; IMP mutant phenotype; IPI physical interaction

host cell plasma membrane (cellular component, GO:0020002)
- 24.1 (Holin-like protein 24.1): part of, IDA PMID:27825035
- 26 (Putative antiholin): part of, IDA PMID:27825035

viral capsid (cellular component, GO:0019028)
- 13 (Major capsid protein): located in, IDA PMID:22514336
- 7 (Minor head protein GP7): located in, IDA PMID:16899078

viral capsid, decoration (cellular component, GO:0098021)
- 12 (Decoration protein gp12): located in, IDA PMID:22514336

viral portal complex (cellular component, GO:0046798)
- 6 (Portal protein): part of, IDA PMID:14763972

viral procapsid (cellular component, GO:0046729)
- 6: part of, IDA PMID:14763972
- 7: part of, IDA PMID:14763972
- 25 (Endolysin): part of, IDA PMID:14763972

viral terminase, large subunit (cellular component, GO:0098009)
- 2 (Terminase, large subunit): part of, IDA PMID:10930407

virus tail (cellular component, GO:0098015)
- O48459 (Distal tail protein): located in, IDA PMID:20843802
- O48448 (Tail completion protein gp17): located in, IDA PMID:25991862

virus tail, fiber (cellular component, GO:0098024)
- 21 (Tail spike protein): located in, IDA PMID:22171743

virus tail, tube (cellular component, GO:0098026)
- 17.1 (Tail tube protein gp17.1*): part of, IDA PMID:25525268; located in, IDA PMID:18786146

DNA replication (biological process, GO:0006260)
- Q38152 (DNA 5'-3' helicase): involved in, IMP PMID:18157148

viral DNA genome packaging (biological process, GO:0019073)
- 2: involved in, IDA PMID:10930407

viral DNA genome packaging, headful (biological process, GO:0098006)
- 6: involved in, IMP PMID:15110523

viral capsid assembly (biological process, GO:0019069)
- 11 (Capsid assembly scaffolding protein): involved in, IDA PMID:10656821

viral head-tail joining (biological process, GO:0098005)
- 17.1: involved in, IDA PMID:24443902

viral tail assembly (biological process, GO:0098003)
- Q0PDK7 (Tail tape measure protein gp18): involved in, IDA PMID:17611601

virion attachment to host cell (biological process, GO:0019062)
- 21: involved in, IDA PMID:22171743

virus tail fiber assembly (biological process, GO:0098004)
- O48448: involved in, IDA PMID:25991862

crossover junction DNA endonuclease activity (molecular function, GO:0008821)
- Q38072 (Bacteriophage SPP1 complete nucleotide sequence): enables, IDA PMID:23119018

double-stranded DNA helicase activity (molecular function, GO:0036121)
- Q38152: enables, IMP PMID:18157148

exonuclease activity (molecular function, GO:0004527)
- O48490 (YqaJ viral recombinase domain-containing protein): enables, IDA PMID:12670970

identical protein binding (molecular function, GO:0042802)
- Q38152: enables, IPI with UniProtKB:Q38152 PMID:18157148

nuclease activity (molecular function, GO:0004518)
- 2: enables, IDA PMID:10930407
